GO term: glycoprotein endo-alpha-1,2-mannosidase activity
Species: Danio rerio
Database: Gene Ontology annotations
Description: Catalysis of the hydrolysis of the terminal alpha-glucosyl-(1,3)-mannosyl unit from Glc-Man(9)-(GlcNAc)(2) oligosaccharide component of the glycoprotein produced in the Golgi membrane.
Identifier: GO:0004569
Parent terms: is a alpha-mannosidase activity
Aspect: molecular function
Evidence codes: IEA electronic annotation

Genes annotated directly (1):
- manea (mannosidase, endo-alpha): enables, IEA
